microRNA set: Slc38a7
Species: Mus musculus
Database: miEAA, miRTarBase mature

microRNAs (2):
- mmu-miR-9-5p
- mmu-miR-15a-5p
